Set: glycoprotein-N-acetylgalactosamine 3-beta-galactosyltransferase activity (GO:0016263)
Species: Drosophila melanogaster
Database: FlyEnrichr library GO Molecular Function 2018
Set type: genes annotated to a Gene Ontology molecular function

Genes (11):
CG34452, CG34057, CG8708, CG2983, CG18558, CG34056, CG2975, C1GalTA, CG3119, tgy, CG34451
